GO term: amylin receptor complex 1
Species: Sus scrofa
Database: Gene Ontology annotations
Description: A G protein-coupled receptor complex that serves as a receptor for amylin polypeptide (AMY) and consists of a calcitonin receptor (CTR/CALCR) and a receptor activity-modifying protein (RAMP) 1. Amylin receptor complex 1 (AMY1) also serves as a receptor for the calcitonin related peptide (CGRP) and adrenomedullin (AM/ADM).
Identifier: GO:0150056
Synonyms: AMY1 complex
Parent terms: is a amylin receptor complex
Aspect: cellular component
Evidence codes: IEA electronic annotation

Genes annotated directly (1):
- CALCR (calcitonin receptor): part of, IEA
